# primary cell septum

Organism: Candida parapsilosis CDC317
Source: Gene Ontology annotations
Aspect: cellular component
Evidence codes: IEA electronic annotation

A cell septum that forms following nuclear division.

Genes annotated directly (2):
- FKS1: located in, IEA
- ENG1 (endo-1,3(4)-beta-glucanase): located in, IEA

Identifier: GO:0000936
Parent terms: is a division septum
